Transcription factor: CENPA (centromere protein A)
Species: Homo sapiens
Database: ChEA3 tissue library, pancreas
Content: genes co-expressed with the factor in samples of this tissue

Co-expressed genes (300):
AURKA CDCA8 BIRC5 PIMREG KIF2C CCNB1 NCAPH HJURP CDC20 KNSTRN RUMY1 PSRC1 BUB1 MTFR2 TRIP13 TYMS DEPDC1 KIF20A RRM2 CDCA5 KIF4A HASPIN ADORA2B FBXO5 CDC25C
MELK GINS1 ZWINT CENPO RUMY4 CENPH SHCBP1 KIF23 RACGAP1 RAD51 CCNA2 BUB1B RNASEH2A CENPN AURKB OIP5 CCNE1 PRC1 ERCC6L CEP55 NDC80 CDK1 RUVBL1 UBE2C ORC1
DTL TTK PARPBP SPAG5 NUSAP1 CIP2A DLGAP5 PCOLCE2 RFC4 DBF4 NEK2 PRIM2 CKAP2 RAD54L AUNIP NCAPG BUB3 ARHGAP11A PDCD2L RUMY2 MRGBP HSF2BP MRPL37 RGS20 CCNB2
DSCC1 DSN1 CKAP2L CENPI SGO1 DDIAS TPX2 UBE2T SPDL1 TRAIP CTPS1 NCAPG2 DTYMK SGO2 KIF11 ATIC NUDT1 RFC2 CABYR PTTG1 DHFR EXO1 PCNA KIFC1 KIF18A
UCK2 RDM1 FIGNL1 MAD2L1 SH2D5 PPIA USP39 KPNA2 CDCA3 RFC5 CHEK1 ACOT7 PLK4 ZNF887P LIN9 RAD54B MCM2 SPC24 MCM10 EME1 ZWILCH CDCA7 BCL2L12 CH17-264B6.4 PMS2P10
MND1 NCAPD3 CCT5 MRPS12 MRTO4 HOXB7 CDC25A UBE2S RHEBL1 KIF14 KIF22 TK1 PRIM1 AIMP2 DNAJC9 CDCA4 BZW2 PLK1 UNG E2F8 CCNE2 PPIH DKC1 CENPL CBX3
MSH2 SKA1 ANLN STIL LYAR ALYREF GLRX3 CKS1B C9orf40 PHF19 RAN C5orf34 MIS18A JPT1 MYBL1 MRPL12 SLC35F2 CDC45 HYLS1 SAE1 RP11-564D11.3 CSTF2 CENPM NOLC1 RPF2
FEN1 PA2G4 POLA2 WDR76 STOML2 TMPO NUF2 ECT2 CGAS KNL1 CDCA2 CCT3 UHRF1 CCT4 ZC3HC1 PRMT3 DRAP1 PMS2P1 MCM6 POC1A FAM216A NPM1 TROAP TWNK HMMR
SMS MCM3 THOC3 CENPW PHB1 MRPL15 GRHPR RFWD3 G2E3 GAS2L3 ARHGAP19 H2AX NEMP1 DUXAP8 MCM7 PGAM1 EZH2 RPP40 BLM MGME1 NDC1 ACTL6A HENMT1 C1QBP CDK7
WRAP53 RUVBL2 RAD51AP1 NUDCD1 FANCI RFC3 MYBL2 PCLAF DNA2 SMC4 HMGB2 ATF5 IDH3B PAICS GTSE1 SUV39H2 CDCA7L NUP37 ANP32E RANBP1 CCT6A PFN1 PSMD13 C18orf54 AC083899.3
MCTS2 L3HYPDH MIX23 ALKBH2 POLR1E SACK1D EIF3K ZNF239 MRPL11 CDC7 TUBA1C CEP57L1 MCOLN2 GATA2 DLX4 PBK ESPL1 FAM86JP POLE4 DPH2 GNL3LP1 MCM4 EIF3B PPP2R5D MT1A
SIX1 GLA KIF24 TEDC2 MT1L GEMIN4 HNRNPAB NAA10 TBCE NRIP3 MCM8 NSDHL E2F1 DEPDC7 NUP107 NOC3L TEX19 SLC25A1P5 CCNF SRM SRSF2 ATP5F1B RPA1 LMNB2 BYSL
